Organism: Xenopus laevis
Source: Alliance of Genome Resources disease annotations
Evidence codes: IEA electronic annotation

Associated genes (1):
- mtap.L (methylthioadenosine phosphorylase L homeolog): implicated via orthology, IEA based on MTAP (Hsa)

Disease: diaphyseal medullary stenosis with malignant fibrous histiocytoma
An osteochondrodysplasia that is characterized by pathologic fractures due to abnormal cortical growth and diaphyseal medullary stenosis and that has material basis in heterozygous mutation in the MTAP gene on chromosome 9p21.
Identifier: DOID:0080664
Synonyms: BDMF; bone dysplasia-medullary fibrosarcoma syndrome; bone dysplasia with malignant fibrous histiocytoma; bone dysplasia with medullary fibrosarcoma; diaphyseal medullary stenosis-bone malignancy syndrome; diaphyseal medullary stenosis-malignant fibrous histiocytoma syndrome
Parent terms: is a autosomal dominant disease; is a limb-girdle muscular dystrophy; is a osteochondrodysplasia; is a fibrous histiocytoma; is a Hereditary Neoplastic Syndromes
